Gene list: Cd4+ T Cell Central Memory (id:96)
Species: Homo sapiens
Database: Enrichr library HuBMAP ASCT plus B augmented w RNAseq Coexpression
Set type: marker genes of a cell type
Resource: https://hubmapconsortium.github.io/ccf-asct-reporter/

Genes (101):
CD247, CD28, ZAP70, TRBV2, CXCR6, TRBV24-1, TRAV12-1, CD3G, TRAV19, TRBV18, TRBC1, GNLY, TRAV21, TRBV7-6, UBASH3A, GPR174, TRBV7-9, TRBV29-1, FASLG, TRBV7-2, GZMK, TRBV20-1, TRAV27, TRAV25, PRF1,
TRAV4, TRBV5-6, GIMAP7, TRBV6-1, TRAV14DV4, CD2, TRBV6-6, TRAV41, CTLA4, SLAMF6, TRAV8-6, TRBV5-4, KLRB1, TRAV13-1, TRAV9-2, GPR171, TRAV2, CD96, TRBV19, TRAV6, SCML4, TRBV27, TRBV6-2, GZMA, TRBV5-1,
TRAV38-2DV8, TRBV3-1, TRAV13-2, TRAF3IP3, TRAV26-1, TRGV10, TRBV4-2, TRBV6-5, TRAV8-4, TRBV4-1, TRAV8-3, CD3D, TRAV12-2, CD6, CD40LG, ITK, TRAV8-2, TRAV5, TIGIT, TRAV22, TRBV15, PYHIN1, TRAC, TRAV3, TNFSF8,
THEMIS, TRAV10, TRAV12-3, TRAV16, TRBV9, ICOS, IL2RB, TRDV1, GZMB, TRAV8-1, CCR4, TRAV17, CD5, SH2D1A, TRAV29DV5, SIRPG, TRAV1-2, TRAV20, CD3E, P2RY10, ZNF831, GZMH, TRAV23DV6, TRAT1, GBP5,
TRBV7-8
